# protein tyrosine kinase activity (GO:0004713)

Organism: Homo sapiens
Source: miEAA, GO Annotations indirect mature

microRNAs (1257):
hsa-miR-4326, hsa-miR-3646, hsa-miR-300, hsa-miR-6739-5p, hsa-miR-6834-5p, hsa-miR-3935, hsa-miR-495-5p, hsa-miR-122-3p, hsa-miR-622, hsa-miR-490-3p, hsa-miR-448, hsa-miR-548u, hsa-miR-6787-3p, hsa-miR-4673, hsa-miR-2110, hsa-miR-6511a-5p, hsa-miR-623, hsa-miR-3529-3p, hsa-miR-1224-3p, hsa-miR-504-5p, hsa-miR-23b-5p, hsa-miR-3151-5p, hsa-miR-4662b, hsa-miR-6733-5p, hsa-miR-494-3p,
hsa-miR-200a-3p, hsa-miR-26a-5p, hsa-miR-877-3p, hsa-miR-6740-5p, hsa-miR-17-5p, hsa-miR-3141, hsa-miR-34b-5p, hsa-miR-4667-3p, hsa-miR-1208, hsa-miR-558, hsa-miR-3681-3p, hsa-miR-4270, hsa-miR-5585-5p, hsa-miR-3672, hsa-miR-7844-5p, hsa-miR-6879-3p, hsa-miR-3665, hsa-miR-4743-5p, hsa-miR-577, hsa-miR-4455, hsa-miR-6809-3p, hsa-miR-1247-3p, hsa-miR-1537-5p, hsa-miR-204-5p, hsa-miR-6745,
hsa-miR-548n, hsa-miR-34c-3p, hsa-miR-6852-5p, hsa-miR-1909-5p, hsa-miR-518a-3p, hsa-miR-4704-3p, hsa-miR-4524b-5p, hsa-miR-642a-5p, hsa-miR-658, hsa-miR-151a-3p, hsa-miR-3175, hsa-miR-5588-5p, hsa-miR-570-3p, hsa-miR-105-5p, hsa-miR-890, hsa-miR-548d-3p, hsa-miR-519b-3p, hsa-miR-4319, hsa-miR-6818-3p, hsa-miR-5693, hsa-miR-4535, hsa-miR-4665-5p, hsa-miR-1273h-5p, hsa-miR-4736, hsa-miR-449c-5p,
hsa-miR-196a-5p, hsa-miR-218-5p, hsa-miR-8079, hsa-miR-548ac, hsa-miR-10b-5p, hsa-miR-4701-5p, hsa-miR-16-5p, hsa-miR-5699-3p, hsa-miR-4728-3p, hsa-miR-302f, hsa-miR-579-3p, hsa-miR-6739-3p, hsa-miR-150-5p, hsa-miR-4469, hsa-miR-513a-3p, hsa-miR-149-3p, hsa-miR-6736-3p, hsa-miR-4718, hsa-miR-4255, hsa-miR-8064, hsa-miR-4421, hsa-miR-6736-5p, hsa-miR-548j-3p, hsa-miR-181b-3p, hsa-miR-223-3p,
hsa-miR-8076, hsa-miR-1275, hsa-miR-301a-5p, hsa-miR-628-5p, hsa-miR-548c-3p, hsa-miR-8078, hsa-miR-6738-3p, hsa-miR-6882-5p, hsa-miR-7978, hsa-miR-4504, hsa-miR-7108-3p, hsa-miR-6741-3p, hsa-miR-1296-5p, hsa-miR-4418, hsa-miR-4649-3p, hsa-miR-29c-3p, hsa-miR-582-3p, hsa-miR-597-5p, hsa-miR-3689d, hsa-miR-6825-5p, hsa-miR-920, hsa-miR-519a-3p, hsa-miR-454-5p, hsa-miR-544a, hsa-miR-548t-3p,
hsa-miR-1267, hsa-miR-6072, hsa-miR-505-3p, hsa-miR-548h-3p, hsa-miR-4441, hsa-miR-548e-5p, hsa-miR-517-5p, hsa-miR-4638-5p, hsa-miR-548k, hsa-miR-298, hsa-miR-744-3p, hsa-miR-548e-3p, hsa-miR-7162-3p, hsa-miR-6516-5p, hsa-miR-221-5p, hsa-miR-4310, hsa-miR-129-2-3p, hsa-miR-3655, hsa-miR-6814-5p, hsa-miR-4425, hsa-miR-193a-3p, hsa-miR-192-5p, hsa-miR-6734-3p, hsa-miR-766-3p, hsa-miR-891a-3p,
hsa-miR-3929, hsa-miR-3681-5p, hsa-miR-509-3p, hsa-miR-4436b-3p, hsa-miR-2113, hsa-miR-6876-5p, hsa-miR-1237-3p, hsa-miR-4498, hsa-miR-1233-5p, hsa-miR-559, hsa-miR-6803-5p, hsa-miR-517a-3p, hsa-miR-4699-3p, hsa-miR-4292, hsa-miR-5580-5p, hsa-miR-7705, hsa-miR-574-3p, hsa-miR-9-3p, hsa-miR-3140-3p, hsa-miR-6744-5p, hsa-miR-518c-5p, hsa-miR-5011-3p, hsa-miR-3180, hsa-miR-4456, hsa-miR-6805-5p,
hsa-miR-6511b-5p, hsa-miR-6843-3p, hsa-miR-33a-3p, hsa-miR-130a-3p, hsa-miR-185-5p, hsa-miR-1303, hsa-miR-19b-3p, hsa-miR-4724-3p, hsa-miR-4692, hsa-miR-548b-3p, hsa-miR-4487, hsa-miR-331-3p, hsa-miR-652-5p, hsa-miR-5196-3p, hsa-miR-513b-3p, hsa-miR-139-5p, hsa-miR-4493, hsa-miR-301b-3p, hsa-miR-548ar-3p, hsa-miR-513c-3p, hsa-miR-4476, hsa-miR-4755-3p, hsa-miR-548o-3p, hsa-miR-4699-5p, hsa-miR-4524b-3p,
hsa-miR-4525, hsa-miR-6513-3p, hsa-miR-3606-5p, hsa-miR-6832-3p, hsa-miR-1288-5p, hsa-miR-101-3p, hsa-miR-520b-3p, hsa-miR-4653-5p, hsa-miR-155-5p, hsa-miR-191-3p, hsa-miR-381-3p, hsa-miR-431-5p, hsa-miR-7854-3p, hsa-miR-6840-3p, hsa-miR-129-1-3p, hsa-miR-340-5p, hsa-miR-507, hsa-miR-18a-5p, hsa-miR-659-5p, hsa-miR-3622b-5p, hsa-miR-3147, hsa-miR-4645-3p, hsa-miR-3689b-3p, hsa-miR-6804-5p, hsa-miR-664b-3p,
hsa-miR-6785-5p, hsa-miR-3916, hsa-miR-106b-5p, hsa-miR-339-5p, hsa-miR-3165, hsa-miR-211-5p, hsa-miR-1180-5p, hsa-miR-548aa, hsa-miR-335-5p, hsa-miR-375-3p, hsa-miR-6732-3p, hsa-miR-3200-5p, hsa-miR-133a-5p, hsa-miR-137-3p, hsa-let-7a-3p, hsa-miR-4778-3p, hsa-miR-6807-5p, hsa-miR-324-3p, hsa-miR-488-3p, hsa-miR-3606-3p, hsa-miR-885-5p, hsa-miR-122-5p, hsa-miR-541-3p, hsa-miR-8054, hsa-miR-520a-3p,
hsa-miR-588, hsa-miR-4684-5p, hsa-miR-185-3p, hsa-miR-1911-3p, hsa-miR-605-5p, hsa-miR-450b-5p, hsa-miR-6869-5p, hsa-miR-5047, hsa-miR-4294, hsa-miR-4654, hsa-miR-5010-5p, hsa-miR-7515, hsa-miR-4714-3p, hsa-miR-548at-5p, hsa-miR-4306, hsa-miR-6808-5p, hsa-miR-6134, hsa-miR-3065-3p, hsa-miR-1228-3p, hsa-miR-6887-3p, hsa-miR-562, hsa-miR-2682-5p, hsa-miR-4772-3p, hsa-miR-6513-5p, hsa-miR-6877-3p,
hsa-miR-6787-5p, hsa-miR-1255a, hsa-miR-525-5p, hsa-miR-5585-3p, hsa-miR-4330, hsa-miR-449b-5p, hsa-miR-383-3p, hsa-miR-4264, hsa-miR-4761-5p, hsa-miR-30c-5p, hsa-miR-4423-5p, hsa-miR-6849-3p, hsa-miR-7850-5p, hsa-miR-1180-3p, hsa-miR-5088-5p, hsa-miR-484, hsa-miR-520d-3p, hsa-miR-3127-5p, hsa-miR-3689c, hsa-miR-4635, hsa-miR-149-5p, hsa-miR-654-5p, hsa-miR-8085, hsa-miR-3619-5p, hsa-miR-215-5p,
hsa-miR-7151-3p, hsa-miR-3194-5p, hsa-miR-424-5p, hsa-miR-4789-5p, hsa-miR-6770-5p, hsa-miR-4269, hsa-miR-4514, hsa-miR-556-3p, hsa-miR-762, hsa-miR-202-3p, hsa-miR-4435, hsa-miR-1261, hsa-miR-1294, hsa-miR-1252-3p, hsa-miR-3202, hsa-miR-526b-5p, hsa-miR-98-3p, hsa-miR-2116-3p, hsa-miR-7848-3p, hsa-miR-1246, hsa-miR-6810-3p, hsa-miR-2355-5p, hsa-miR-203a-3p, hsa-miR-3187-3p, hsa-miR-561-5p,
hsa-miR-4710, hsa-miR-4499, hsa-miR-7112-5p, hsa-miR-6126, hsa-miR-423-5p, hsa-miR-6888-5p, hsa-miR-4309, hsa-miR-4506, hsa-miR-6842-5p, hsa-miR-4632-5p, hsa-miR-4263, hsa-miR-5787, hsa-miR-181d-3p, hsa-miR-195-3p, hsa-miR-29a-3p, hsa-miR-4799-5p, hsa-miR-6795-5p, hsa-miR-548a-3p, hsa-miR-670-5p, hsa-miR-4668-5p, hsa-miR-378a-5p, hsa-miR-6083, hsa-miR-454-3p, hsa-miR-522-3p, hsa-miR-145-5p,
hsa-miR-362-3p, hsa-miR-488-5p, hsa-miR-653-3p, hsa-miR-379-3p, hsa-miR-4747-3p, hsa-miR-4252, hsa-miR-4470, hsa-miR-3621, hsa-miR-4687-3p, hsa-miR-3613-3p, hsa-miR-7849-3p, hsa-miR-6826-3p, hsa-miR-92a-2-5p, hsa-miR-365b-5p, hsa-miR-6873-5p, hsa-miR-548bb-3p, hsa-miR-6077, hsa-miR-550a-3-5p, hsa-miR-4663, hsa-miR-3688-5p, hsa-miR-3121-5p, hsa-miR-7-1-3p, hsa-miR-3614-3p, hsa-miR-23b-3p, hsa-miR-7843-5p,
hsa-miR-511-3p, hsa-miR-6831-5p, hsa-miR-3074-3p, hsa-miR-6084, hsa-miR-323b-3p, hsa-miR-6861-3p, hsa-miR-219a-2-3p, hsa-miR-18a-3p, hsa-miR-141-3p, hsa-miR-4695-5p, hsa-miR-3135a, hsa-miR-4680-3p, hsa-miR-8061, hsa-miR-6877-5p, hsa-miR-411-3p, hsa-miR-192-3p, hsa-miR-5090, hsa-miR-644a, hsa-miR-3612, hsa-miR-6780a-5p, hsa-let-7b-5p, hsa-miR-24-3p, hsa-miR-33a-5p, hsa-miR-4740-3p, hsa-miR-6778-3p,
hsa-miR-302a-3p, hsa-miR-1270, hsa-miR-3692-5p, hsa-miR-93-3p, hsa-miR-670-3p, hsa-miR-4472, hsa-miR-99a-5p, hsa-miR-3926, hsa-miR-8071, hsa-miR-625-5p, hsa-miR-6788-5p, hsa-miR-548az-3p, hsa-miR-4677-5p, hsa-miR-1910-5p, hsa-miR-7-5p, hsa-miR-4666a-5p, hsa-miR-6870-5p, hsa-miR-425-5p, hsa-let-7a-5p, hsa-miR-4760-3p, hsa-miR-363-5p, hsa-miR-8062, hsa-miR-1271-5p, hsa-miR-449a, hsa-miR-4505,
hsa-miR-663a, hsa-miR-8485, hsa-miR-4266, hsa-miR-4508, hsa-miR-518e-3p, hsa-miR-6791-5p, hsa-miR-342-3p, hsa-miR-548x-3p, hsa-miR-766-5p, hsa-miR-6865-5p, hsa-miR-4728-5p, hsa-miR-875-5p, hsa-miR-130a-5p, hsa-miR-6795-3p, hsa-let-7g-3p, hsa-miR-124-5p, hsa-miR-142-3p, hsa-miR-6885-5p, hsa-miR-5006-3p, hsa-miR-6779-5p, hsa-miR-3163, hsa-miR-541-5p, hsa-miR-6879-5p, hsa-miR-3973, hsa-miR-802,
hsa-miR-181b-2-3p, hsa-miR-1908-5p, hsa-miR-3176, hsa-miR-583, hsa-miR-4510, hsa-let-7c-5p, hsa-miR-144-3p, hsa-miR-296-3p, hsa-miR-5008-5p, hsa-miR-200b-3p, hsa-miR-4760-5p, hsa-miR-5681a, hsa-miR-6802-5p, hsa-miR-548az-5p, hsa-miR-30a-5p, hsa-miR-30c-1-3p, hsa-miR-555, hsa-miR-124-3p, hsa-miR-6129, hsa-miR-921, hsa-miR-4762-5p, hsa-miR-6835-5p, hsa-miR-1245a, hsa-miR-1276, hsa-miR-203b-3p,
hsa-miR-6871-3p, hsa-miR-942-3p, hsa-miR-767-5p, hsa-miR-4786-5p, hsa-miR-4670-3p, hsa-miR-23c, hsa-let-7a-2-3p, hsa-miR-7152-5p, hsa-miR-205-5p, hsa-miR-30b-3p, hsa-miR-6729-3p, hsa-miR-519d-3p, hsa-miR-329-5p, hsa-miR-329-3p, hsa-miR-25-3p, hsa-miR-582-5p, hsa-miR-7106-5p, hsa-miR-548aj-3p, hsa-miR-34b-3p, hsa-miR-610, hsa-miR-3977, hsa-miR-181c-5p, hsa-miR-603, hsa-miR-146a-5p, hsa-miR-4793-5p,
hsa-miR-607, hsa-miR-8058, hsa-miR-5590-3p, hsa-miR-542-5p, hsa-miR-378h, hsa-miR-664a-3p, hsa-miR-500a-3p, hsa-miR-450a-2-3p, hsa-miR-5689, hsa-miR-378i, hsa-miR-9500, hsa-miR-6864-3p, hsa-miR-4490, hsa-miR-6506-5p, hsa-miR-4801, hsa-miR-653-5p, hsa-miR-6501-5p, hsa-miR-130b-5p, hsa-miR-6081, hsa-miR-6757-3p, hsa-miR-6816-5p, hsa-miR-526b-3p, hsa-miR-5586-3p, hsa-miR-3125, hsa-miR-3680-3p,
hsa-miR-135a-3p, hsa-miR-133b, hsa-miR-92a-3p, hsa-miR-1323, hsa-miR-491-5p, hsa-miR-218-1-3p, hsa-miR-6769b-5p, hsa-miR-4683, hsa-miR-6792-3p, hsa-miR-132-3p, hsa-miR-1243, hsa-miR-196b-3p, hsa-miR-3126-5p, hsa-miR-6796-3p, hsa-miR-3679-3p, hsa-miR-4284, hsa-miR-4748, hsa-miR-4722-3p, hsa-miR-208a-5p, hsa-miR-6727-5p, hsa-miR-7151-5p, hsa-miR-5189-3p, hsa-miR-492, hsa-miR-6798-5p, hsa-miR-7106-3p,
hsa-miR-27a-5p, hsa-miR-3182, hsa-miR-6875-3p, hsa-miR-4735-3p, hsa-miR-4797-3p, hsa-miR-3622a-3p, hsa-miR-3941, hsa-miR-4538, hsa-miR-6881-3p, hsa-miR-16-1-3p, hsa-miR-646, hsa-miR-5583-5p, hsa-miR-147b-3p, hsa-miR-6730-3p, hsa-miR-6073, hsa-miR-7855-5p, hsa-miR-6720-5p, hsa-miR-885-3p, hsa-miR-6751-5p, hsa-miR-6828-3p, hsa-miR-520a-5p, hsa-miR-4999-5p, hsa-miR-6857-3p, hsa-miR-1277-5p, hsa-miR-143-5p,
hsa-miR-1468-5p, hsa-miR-376c-3p, hsa-miR-200c-3p, hsa-miR-182-5p, hsa-miR-367-3p, hsa-miR-4733-3p, hsa-miR-4776-3p, hsa-miR-6764-3p, hsa-miR-4275, hsa-miR-630, hsa-miR-129-5p, hsa-miR-642a-3p, hsa-miR-32-5p, hsa-miR-6773-3p, hsa-miR-193a-5p, hsa-miR-1255b-5p, hsa-miR-10b-3p, hsa-miR-7160-5p, hsa-miR-3921, hsa-miR-6790-3p, hsa-let-7f-1-3p, hsa-miR-4723-5p, hsa-miR-3938, hsa-miR-22-5p, hsa-miR-374c-5p,
hsa-miR-6871-5p, hsa-miR-6867-5p, hsa-miR-194-5p, hsa-miR-548ap-3p, hsa-miR-6892-3p, hsa-miR-6880-5p, hsa-let-7g-5p, hsa-miR-1289, hsa-miR-224-5p, hsa-miR-27a-3p, hsa-let-7e-5p, hsa-miR-4257, hsa-miR-133a-3p, hsa-miR-490-5p, hsa-miR-765, hsa-miR-518f-3p, hsa-miR-216a-5p, hsa-miR-4478, hsa-miR-183-5p, hsa-miR-6762-3p, hsa-miR-548s, hsa-miR-4315, hsa-miR-6797-5p, hsa-miR-34a-3p, hsa-miR-20a-5p,
hsa-miR-6893-5p, hsa-miR-4751, hsa-miR-1238-3p, hsa-miR-675-3p, hsa-miR-1260a, hsa-miR-509-5p, hsa-miR-5684, hsa-miR-30a-3p, hsa-miR-6750-5p, hsa-miR-4422, hsa-miR-23a-3p, hsa-miR-15a-5p, hsa-miR-4690-3p, hsa-miR-4694-3p, hsa-miR-6844, hsa-miR-4271, hsa-miR-548f-3p, hsa-miR-4529-3p, hsa-miR-5685, hsa-miR-548ax, hsa-miR-4662a-5p, hsa-miR-146b-5p, hsa-miR-7110-5p, hsa-miR-1260b, hsa-miR-5003-5p,
hsa-miR-924, hsa-miR-6727-3p, hsa-miR-4790-5p, hsa-miR-548ae-3p, hsa-miR-5701, hsa-miR-3152-5p, hsa-miR-6760-3p, hsa-miR-26b-5p, hsa-miR-125b-1-3p, hsa-miR-106a-3p, hsa-miR-5680, hsa-miR-6735-5p, hsa-miR-4691-5p, hsa-miR-649, hsa-miR-19a-3p, hsa-miR-208b-5p, hsa-miR-296-5p, hsa-miR-6731-5p, hsa-miR-4423-3p, hsa-miR-1251-5p, hsa-miR-4492, hsa-miR-4746-3p, hsa-miR-455-5p, hsa-miR-125b-5p, hsa-miR-491-3p,
hsa-miR-564, hsa-miR-3180-3p, hsa-miR-7109-3p, hsa-miR-6829-3p, hsa-miR-503-3p, hsa-miR-6801-3p, hsa-miR-6752-5p, hsa-miR-3148, hsa-miR-378d, hsa-let-7f-5p, hsa-miR-5587-5p, hsa-miR-7156-3p, hsa-miR-3065-5p, hsa-miR-767-3p, hsa-miR-6500-3p, hsa-miR-6742-3p, hsa-miR-655-3p, hsa-miR-5589-3p, hsa-miR-199b-5p, hsa-miR-549a-3p, hsa-miR-4762-3p, hsa-miR-6754-5p, hsa-miR-548v, hsa-miR-5001-5p, hsa-miR-107,
hsa-miR-642b-3p, hsa-miR-7161-5p, hsa-miR-6892-5p, hsa-miR-1301-3p, hsa-miR-545-5p, hsa-miR-3911, hsa-miR-4766-5p, hsa-miR-197-3p, hsa-miR-627-3p, hsa-miR-6786-5p, hsa-miR-532-5p, hsa-miR-524-5p, hsa-miR-520h, hsa-miR-580-3p, hsa-miR-592, hsa-miR-5580-3p, hsa-miR-100-5p, hsa-miR-383-5p, hsa-miR-135a-5p, hsa-miR-6838-5p, hsa-miR-6819-3p, hsa-miR-4790-3p, hsa-miR-8073, hsa-miR-4701-3p, hsa-miR-216a-3p,
hsa-miR-96-5p, hsa-miR-635, hsa-miR-6760-5p, hsa-miR-3133, hsa-miR-1262, hsa-miR-5572, hsa-miR-4427, hsa-miR-6861-5p, hsa-miR-384, hsa-miR-605-3p, hsa-miR-6783-3p, hsa-miR-4781-5p, hsa-miR-3937, hsa-miR-4328, hsa-miR-539-5p, hsa-miR-548aq-3p, hsa-miR-3616-5p, hsa-miR-1271-3p, hsa-miR-4260, hsa-miR-3609, hsa-miR-188-3p, hsa-miR-4454, hsa-miR-29b-3p, hsa-miR-6889-3p, hsa-miR-30c-2-3p,
hsa-miR-140-3p, hsa-miR-502-5p, hsa-miR-3124-3p, hsa-miR-660-3p, hsa-miR-19b-1-5p, hsa-miR-3120-3p, hsa-miR-373-3p, hsa-miR-7111-3p, hsa-miR-1343-3p, hsa-miR-661, hsa-miR-4764-5p, hsa-miR-379-5p, hsa-miR-9-5p, hsa-miR-8055, hsa-miR-744-5p, hsa-miR-4685-5p, hsa-miR-5191, hsa-miR-545-3p, hsa-miR-758-3p, hsa-miR-5100, hsa-miR-6895-3p, hsa-miR-7851-3p, hsa-miR-186-5p, hsa-miR-6824-3p, hsa-miR-7847-3p,
hsa-miR-568, hsa-miR-152-3p, hsa-miR-30d-3p, hsa-miR-4529-5p, hsa-miR-939-3p, hsa-miR-4789-3p, hsa-miR-1236-3p, hsa-miR-4464, hsa-miR-187-3p, hsa-miR-6835-3p, hsa-miR-486-3p, hsa-miR-3919, hsa-miR-6776-3p, hsa-miR-302c-3p, hsa-miR-297, hsa-miR-224-3p, hsa-miR-634, hsa-miR-4645-5p, hsa-miR-30d-5p, hsa-miR-4520-3p, hsa-miR-3908, hsa-miR-6726-5p, hsa-miR-6761-5p, hsa-miR-3157-5p, hsa-miR-544b,
hsa-miR-6756-3p, hsa-miR-376a-3p, hsa-miR-6887-5p, hsa-miR-378e, hsa-miR-5004-5p, hsa-miR-4698, hsa-miR-7154-3p, hsa-miR-485-5p, hsa-miR-99b-3p, hsa-miR-92b-3p, hsa-miR-6780a-3p, hsa-miR-320a-3p, hsa-miR-934, hsa-miR-345-3p, hsa-miR-3944-5p, hsa-miR-302e, hsa-miR-6883-5p, hsa-miR-155-3p, hsa-miR-500b-3p, hsa-miR-4639-3p, hsa-miR-4258, hsa-miR-6806-5p, hsa-miR-4793-3p, hsa-miR-6130, hsa-miR-6873-3p,
hsa-miR-21-5p, hsa-miR-3074-5p, hsa-miR-4295, hsa-miR-1283, hsa-miR-6780b-5p, hsa-miR-629-3p, hsa-miR-34c-5p, hsa-miR-6848-3p, hsa-miR-217-5p, hsa-miR-7111-5p, hsa-miR-6715b-5p, hsa-miR-517c-3p, hsa-miR-3129-3p, hsa-miR-7977, hsa-miR-550b-2-5p, hsa-miR-4659b-3p, hsa-miR-6812-3p, hsa-miR-324-5p, hsa-miR-126-3p, hsa-miR-3678-3p, hsa-miR-6849-5p, hsa-miR-3662, hsa-miR-7853-5p, hsa-miR-6776-5p, hsa-miR-6089,
hsa-miR-6767-3p, hsa-miR-7852-3p, hsa-miR-6765-5p, hsa-miR-3913-5p, hsa-miR-573, hsa-miR-8077, hsa-miR-3974, hsa-miR-4643, hsa-miR-3622b-3p, hsa-miR-190a-3p, hsa-miR-5009-5p, hsa-miR-223-5p, hsa-miR-665, hsa-miR-504-3p, hsa-miR-410-3p, hsa-miR-3153, hsa-miR-4722-5p, hsa-miR-3927-3p, hsa-miR-4438, hsa-miR-6749-3p, hsa-miR-147a, hsa-miR-5692a, hsa-miR-4485-5p, hsa-miR-4520-2-3p, hsa-let-7d-5p,
hsa-miR-4799-3p, hsa-miR-3173-3p, hsa-miR-103b, hsa-miR-7158-3p, hsa-miR-422a, hsa-miR-6864-5p, hsa-miR-219a-5p, hsa-miR-503-5p, hsa-miR-567, hsa-miR-125a-5p, hsa-miR-6853-5p, hsa-miR-377-5p, hsa-miR-4433a-5p, hsa-miR-4647, hsa-miR-3191-5p, hsa-miR-620, hsa-miR-4463, hsa-miR-130b-3p, hsa-miR-4524a-5p, hsa-miR-6125, hsa-miR-4530, hsa-miR-5571-3p, hsa-miR-4537, hsa-miR-146a-3p, hsa-miR-557,
hsa-miR-4446-5p, hsa-miR-365a-5p, hsa-miR-518b, hsa-miR-1976, hsa-miR-6821-3p, hsa-miR-627-5p, hsa-miR-103a-3p, hsa-miR-4436b-5p, hsa-miR-6884-5p, hsa-miR-187-5p, hsa-miR-125a-3p, hsa-miR-5190, hsa-miR-363-3p, hsa-miR-887-5p, hsa-miR-520g-3p, hsa-miR-4686, hsa-miR-4302, hsa-miR-3184-5p, hsa-miR-548as-3p, hsa-miR-3688-3p, hsa-miR-16-2-3p, hsa-miR-518c-3p, hsa-miR-3664-3p, hsa-miR-32-3p, hsa-miR-3652,
hsa-miR-4779, hsa-miR-5698, hsa-miR-940, hsa-miR-4727-5p, hsa-miR-3199, hsa-miR-346, hsa-miR-27b-3p, hsa-miR-181c-3p, hsa-miR-760, hsa-miR-5187-3p, hsa-miR-551b-5p, hsa-miR-6874-5p, hsa-miR-3667-3p, hsa-miR-22-3p, hsa-miR-4781-3p, hsa-miR-150-3p, hsa-miR-18b-5p, hsa-miR-143-3p, hsa-miR-222-3p, hsa-miR-4486, hsa-miR-214-5p, hsa-miR-650, hsa-miR-593-3p, hsa-miR-3666, hsa-miR-3180-5p,
hsa-miR-6090, hsa-miR-17-3p, hsa-miR-6791-3p, hsa-miR-6124, hsa-miR-7703, hsa-miR-3611, hsa-miR-6822-5p, hsa-miR-6883-3p, hsa-miR-1306-5p, hsa-miR-3135b, hsa-miR-6768-3p, hsa-miR-4433a-3p, hsa-miR-4753-3p, hsa-miR-301a-3p, hsa-miR-367-5p, hsa-miR-613, hsa-miR-631, hsa-miR-7156-5p, hsa-miR-153-3p, hsa-miR-30e-5p, hsa-miR-92b-5p, hsa-miR-181a-5p, hsa-miR-520c-3p, hsa-miR-6851-5p, hsa-miR-584-5p,
hsa-miR-377-3p, hsa-miR-542-3p, hsa-miR-6815-5p, hsa-miR-6817-3p, hsa-miR-1-5p, hsa-miR-4716-5p, hsa-miR-4717-3p, hsa-miR-3689a-3p, hsa-miR-466, hsa-miR-6894-5p, hsa-miR-4279, hsa-miR-4768-3p, hsa-miR-450a-1-3p, hsa-miR-4775, hsa-miR-3617-3p, hsa-miR-6891-5p, hsa-miR-4655-5p, hsa-miR-4713-5p, hsa-miR-142-5p, hsa-miR-193b-3p, hsa-miR-4641, hsa-miR-106a-5p, hsa-miR-4694-5p, hsa-miR-6504-3p, hsa-miR-486-5p,
hsa-miR-6515-5p, hsa-miR-1910-3p, hsa-miR-3122, hsa-miR-3924, hsa-miR-548ay-3p, hsa-miR-761, hsa-miR-5192, hsa-miR-548am-3p, hsa-miR-1248, hsa-miR-3116, hsa-miR-3614-5p, hsa-miR-128-3p, hsa-miR-382-5p, hsa-miR-7157-5p, hsa-miR-1827, hsa-miR-6080, hsa-miR-548av-5p, hsa-miR-1226-3p, hsa-miR-4731-3p, hsa-miR-6794-3p, hsa-miR-374b-3p, hsa-miR-4644, hsa-miR-4430, hsa-miR-4725-3p, hsa-miR-4305,
hsa-miR-590-3p, hsa-miR-2467-3p, hsa-miR-6778-5p, hsa-miR-4299, hsa-miR-93-5p, hsa-miR-8052, hsa-miR-3620-3p, hsa-miR-3196, hsa-miR-548ao-5p, hsa-miR-629-5p, hsa-miR-6818-5p, hsa-miR-590-5p, hsa-miR-1468-3p, hsa-miR-5003-3p, hsa-miR-888-3p, hsa-miR-1304-3p, hsa-miR-509-3-5p, hsa-miR-4720-5p, hsa-miR-6875-5p, hsa-miR-4433b-5p, hsa-miR-1281, hsa-miR-455-3p, hsa-miR-2276-5p, hsa-miR-6499-3p, hsa-miR-5010-3p,
hsa-miR-6799-5p, hsa-miR-33b-5p, hsa-miR-6859-5p, hsa-miR-4769-5p, hsa-miR-6071, hsa-miR-6512-3p, hsa-miR-6872-3p, hsa-miR-323b-5p, hsa-miR-543, hsa-miR-671-5p, hsa-miR-5584-3p, hsa-miR-6882-3p, hsa-miR-4458, hsa-miR-615-3p, hsa-miR-6747-3p, hsa-miR-6768-5p, hsa-miR-6127, hsa-miR-4539, hsa-miR-485-3p, hsa-miR-4742-5p, hsa-miR-548q, hsa-miR-552-3p, hsa-miR-6811-5p, hsa-miR-548ah-3p, hsa-miR-520f-3p,
hsa-miR-7161-3p, hsa-miR-4426, hsa-miR-3160-3p, hsa-miR-1307-3p, hsa-miR-216b-3p, hsa-miR-4707-3p, hsa-miR-6131, hsa-miR-4437, hsa-miR-7975, hsa-miR-4796-3p, hsa-miR-6505-5p, hsa-miR-4755-5p, hsa-miR-10a-5p, hsa-miR-561-3p, hsa-miR-6878-5p, hsa-miR-6868-3p, hsa-miR-4523, hsa-miR-5591-5p, hsa-miR-4280, hsa-miR-3675-3p, hsa-miR-6794-5p, hsa-miR-520e-3p, hsa-miR-6086, hsa-miR-326, hsa-miR-4300,
hsa-miR-532-3p, hsa-miR-5694, hsa-miR-2861, hsa-miR-619-5p, hsa-miR-98-5p, hsa-miR-4999-3p, hsa-miR-3922-3p, hsa-miR-4511, hsa-miR-4659a-3p, hsa-miR-181b-5p, hsa-miR-518d-3p, hsa-miR-498-5p, hsa-miR-7150, hsa-miR-548at-3p, hsa-miR-4278, hsa-miR-26a-1-3p, hsa-miR-3671, hsa-miR-6836-3p, hsa-miR-378f, hsa-miR-4453, hsa-miR-4732-5p, hsa-miR-140-5p, hsa-miR-199a-3p, hsa-miR-20b-5p, hsa-miR-6730-5p,
hsa-miR-7845-5p, hsa-miR-15b-5p, hsa-miR-3934-3p, hsa-miR-4646-3p, hsa-miR-6505-3p, hsa-miR-5584-5p, hsa-miR-31-5p, hsa-miR-4800-5p, hsa-miR-3162-3p, hsa-miR-497-5p, hsa-miR-372-3p, hsa-miR-519c-3p, hsa-miR-3127-3p, hsa-miR-4774-5p, hsa-miR-505-5p, hsa-miR-125b-2-3p, hsa-miR-5011-5p, hsa-miR-513b-5p, hsa-miR-144-5p, hsa-miR-548t-5p, hsa-miR-138-5p, hsa-miR-23a-5p, hsa-miR-423-3p, hsa-miR-6827-5p, hsa-miR-6775-5p,
hsa-miR-676-5p, hsa-miR-3650, hsa-miR-550a-5p, hsa-miR-4666a-3p, hsa-miR-1284, hsa-miR-496, hsa-miR-4716-3p, hsa-miR-4420, hsa-miR-1-3p, hsa-let-7b-3p, hsa-miR-409-3p, hsa-miR-4500, hsa-miR-433-3p, hsa-miR-378b, hsa-miR-3654, hsa-miR-99b-5p, hsa-miR-5692b, hsa-miR-7-2-3p, hsa-miR-4519, hsa-miR-4750-3p, hsa-miR-1257, hsa-miR-221-3p, hsa-miR-4732-3p, hsa-miR-3663-5p, hsa-miR-6837-5p,
hsa-miR-199a-5p, hsa-miR-6781-5p, hsa-miR-4528, hsa-miR-34a-5p, hsa-miR-6834-3p, hsa-miR-1249-5p, hsa-miR-5692c, hsa-miR-210-3p, hsa-miR-6832-5p, hsa-miR-302d-3p, hsa-miR-6854-5p, hsa-miR-4311, hsa-miR-302b-3p, hsa-miR-4447, hsa-miR-2116-5p, hsa-miR-7113-5p, hsa-miR-195-5p, hsa-miR-378a-3p, hsa-miR-548ah-5p, hsa-miR-6891-3p, hsa-miR-873-5p, hsa-miR-378c, hsa-miR-134-5p, hsa-miR-6133, hsa-miR-4668-3p,
hsa-miR-301b-5p, hsa-miR-4273, hsa-miR-624-3p, hsa-miR-6781-3p, hsa-miR-6870-3p, hsa-miR-206, hsa-miR-1179, hsa-miR-5001-3p, hsa-miR-3190-5p, hsa-miR-4661-5p, hsa-miR-361-5p, hsa-miR-214-3p, hsa-miR-335-3p, hsa-miR-6507-5p, hsa-miR-30b-5p, hsa-miR-26a-2-3p, hsa-miR-6769a-5p, hsa-miR-6847-3p, hsa-miR-3197, hsa-miR-4457, hsa-miR-29b-1-5p, hsa-miR-5682, hsa-miR-2682-3p, hsa-miR-4735-5p, hsa-miR-6774-5p,
hsa-miR-6512-5p, hsa-miR-3198, hsa-miR-328-5p, hsa-miR-3912-5p, hsa-miR-539-3p, hsa-miR-30e-3p, hsa-miR-4277, hsa-miR-8060, hsa-miR-548m, hsa-miR-6890-3p, hsa-miR-198, hsa-miR-211-3p, hsa-miR-7110-3p, hsa-miR-7109-5p, hsa-miR-5089-5p, hsa-miR-548z, hsa-let-7i-5p, hsa-miR-1253, hsa-miR-15b-3p, hsa-miR-6502-3p, hsa-miR-8063, hsa-miR-520d-5p, hsa-miR-711, hsa-miR-148a-3p, hsa-miR-194-3p,
hsa-miR-4738-3p, hsa-miR-6884-3p, hsa-miR-25-5p, hsa-miR-4282, hsa-miR-6732-5p, hsa-miR-7114-3p, hsa-miR-3178
